Set: PMC6689010-41467 2019 11551 MOESM6 ESM.xlsx-d-Is The Gene A Target Of SMAD1-4 SMAD1
Species: Homo sapiens
Database: Enrichr library Rummagene transcription factors
Study: PMC6689010
Set type: gene sets mined from supplementary tables of open-access papers
Resource: https://rummagene.com/

Genes (21):
- PLEKHG4 (pleckstrin homology and RhoGEF domain containing G4)
- OSBPL10 (oxysterol binding protein like 10)
- TMEM108 (transmembrane protein 108)
- ENC1 (ectodermal-neural cortex 1)
- F2R (coagulation factor II thrombin receptor)
- DUOXA1 (dual oxidase maturation factor 1)
- FXYD6 (FXYD domain containing ion transport regulator 6)
- F2RL2 (coagulation factor II thrombin receptor like 2)
- MEOX1 (mesenchyme homeobox 1)
- PTCH2 (patched 2)
- PPP6C (protein phosphatase 6 catalytic subunit)
- GSN (gelsolin)
- SMAD1 (SMAD family member 1)
- COL14A1 (collagen type XIV alpha 1 chain)
- GLI2 (GLI family zinc finger 2)
- FXYD6P3 (FXYD domain containing ion transport regulator 6 pseudogene 3)
- PITPNM3 (PITPNM family member 3)
- F2RL1 (F2R like trypsin receptor 1)
- GTF3C3 (general transcription factor IIIC subunit 3)
- EIF4A2 (eukaryotic translation initiation factor 4A2)
- FSCN1 (fascin actin-bundling protein 1)
